Gene list: ppp1r13l
Species: Homo sapiens
Database: Harmonizome dataset GeneRIF Biological Term Annotations
Description: protein phosphatase 1, regulatory subunit 13 like. IASPP is one of the most evolutionarily conserved inhibitors of p53 (TP53; MIM 191170), whereas ASPP1 (MIM 606455) and ASPP2 (MIM 602143) are activators of p53.[supplied by OMIM, Mar 2008] (NCBI Entrez Gene Database, 10848)
Set type: biological term
Association: gene-biological term associations from literature-supported statements describing functions of genes
Measurement: association by literature curation

Genes (7):
- ERCC1 (ERCC excision repair 1, endonuclease non-catalytic subunit)
- ERCC2 (ERCC excision repair 2, TFIIH core complex helicase subunit)
- MIR214 (microRNA 214)
- MSR1 (macrophage scavenger receptor 1)
- POLR1G (RNA polymerase I subunit G)
- PPP1R13L (protein phosphatase 1 regulatory subunit 13 like)
- TP53 (tumor protein p53)
